lobula
Drosophila melanogaster, Alliance of Genome Resources curated wild-type expression

Anterior domain of the adult lobula complex. It can be divided into six layers and houses many columnar neurons.

Identifier: FBbt:00003852
Synonyms: LO; Lob
Parent terms: is a anterior ectoderm derivative; is a synaptic neuropil domain; part of lobula complex
Child terms with annotated genes: lobula layer (3)

Genes expressed here (51):
- Gsc (Goosecoid): (adult stage, in situ reporter) PMID:26179639
- Alk (Anaplastic lymphoma kinase): (pharate adult stage P8, immunohistochemistry) PMID:17350579; (adult stage, immunohistochemistry) PMID:17350579; 15 more
- ple (pale): (adult stage, in situ reporter) PMID:19597562
- ato (atonal): (adult stage, in situ reporter) PMID:16802334
- dnc (dunce): (adult stage, immunohistochemistry) PMID:1848082
- e (ebony): (adult stage, in situ reporter) PMID:12205712; (pharate adult stage, immunohistochemistry) PMID:12205712; 1 more
- mGluR (metabotropic Glutamate Receptor): (adult stage, immunohistochemistry) PMID:11536189
- nAChRbeta2 (nicotinic Acetylcholine Receptor beta2): (adult stage, immunohistochemistry) PMID:11796753
- VGAT (Vesicular GABA Transporter): (adult stage, immunohistochemistry) PMID:20435823
- Eaat2 (Excitatory amino acid transporter 2): (adult stage, in situ reporter) PMID:21484805
- GABA-B-R2 (metabotropic GABA-B receptor subtype 2): (adult stage, immunohistochemistry) PMID:18464935
- orb2 (orb2): (adult stage, in situ reporter)
- Hs6st (Heparan sulfate 6-O-sulfotransferase): (third instar larval stage, RNA in situ) PMID:11278892
- stan (starry night): (pharate adult stage P8, immunohistochemistry) PMID:22794263
- ort (ora transientless): (adult stage, RNA in situ) PMID:12196539
- Dh31 (Diuretic hormone 31): (adult stage, in situ reporter) PMID:25455031
- cry (cryptochrome): (adult stage, in situ reporter) PMID:21760878
- Oamb (Octopamine receptor in mushroom bodies): (adult stage, in situ reporter) PMID:25743690
- gogo (golden goal): (third instar larval stage, immunohistochemistry) PMID:18341990
- gce (germ cell-expressed bHLH-PAS): (adult stage, in situ reporter) PMID:28522854
- Dmtn (Dementin): (adult stage, in situ reporter) PMID:23409049
- chn (charlatan): (third instar larval stage, immunohistochemistry) PMID:21762412
- Octbeta1R (Octopamine beta1 receptor): (adult stage, in situ reporter) PMID:25743690
- Cngl (Cyclic nucleotide-gated ion channel-like): (adult stage, immunohistochemistry) PMID:10886412
- Pdcd4 (Programmed cell death 4): (adult stage, in situ reporter)
- alrm (astrocytic leucine-rich repeat molecule): (adult stage, in situ reporter) PMID:22351615
- robo1 (roundabout 1): (adult stage, immunohistochemistry) PMID:18215236
- NetB (Netrin-B): (pharate adult stage P8, immunohistochemistry) PMID:22794263; (pupal stage P7, immunohistochemistry) PMID:22794263; 2 more
- Cam (Calmodulin): (adult stage, RNA in situ) PMID:1280154
- mir-let7 (let-7): (adult stage, in situ reporter) PMID:23160410
- Tlk (Tousled-like kinase): (adult stage, in situ reporter) PMID:16802334
- Bicra (BRD4 interacting chromatin remodeling complex associated protein): (adult stage, in situ reporter) PMID:21303851
- lncRNA:let7C (let-7 Complex): (adult stage, in situ reporter) PMID:23160410
- dlg1 (discs large 1): (adult stage, immunohistochemistry) PMID:12354297; (adult stage, immunohistochemistry) PMID:18501681; 1 more
- vvl (ventral veins lacking): (pupal stage P6, in situ reporter) PMID:21303851; (third instar larval stage, in situ reporter) PMID:21303851; 2 more
- CG44774 (uncharacterized protein): (adult stage, in situ reporter) PMID:16802334
- ChAT (Choline acetyltransferase): (adult stage, immunohistochemistry) PMID:21120933; (adult stage, in situ reporter) PMID:21120933
- Appl (beta amyloid protein precursor-like): (pupal stage, immunohistochemistry) PMID:8764652
- Vmat (Vesicular monoamine transporter): (pharate adult stage, immunohistochemistry) PMID:16189511
- fru (fruitless): (pharate adult stage P8, RNA in situ) PMID:10861565
- CASK (CASK): (adult stage, immunohistochemistry) PMID:8617233
- GluClalpha (Glutamate-gated chloride channel subunit alpha): (adult stage, in situ reporter) PMID:31535971
- VGlut (Vesicular glutamate transporter): (adult stage, in situ reporter) PMID:21573163; (adult stage, immunohistochemistry) PMID:18302156
- ey (eyeless): (adult stage, in situ reporter) PMID:19140035
- Ugt36D1 (UDP-glycosyltransferase family 36 member D1): (adult stage, in situ reporter) PMID:16802334
- tutl (turtle): (pharate adult stage P8, immunohistochemistry) PMID:19906964; (adult stage, immunohistochemistry) PMID:19906964; 1 more
- rut (rutabaga): (adult stage, in situ reporter) PMID:9120439
- sNPF (short neuropeptide F precursor): (adult stage, immunohistochemistry) PMID:18803813; (adult stage, in situ reporter) PMID:18803813
- Sh (Shaker): (adult stage, immunohistochemistry) PMID:12354297
- mir-1000 (mir-1000 stem loop): (adult stage, in situ reporter) PMID:25643297
- Nrx-1 (Neurexin 1): (adult stage, immunohistochemistry) PMID:17498701

Further genes annotated to more specific terms (1):
Met
